Organism: Bos taurus
Source: Gene Ontology annotations
Aspect: molecular function
Evidence codes: IEA electronic annotation; ISS sequence or structural similarity

Genes annotated directly (1):
- SIRT4 (sirtuin 4): enables, ISS; IEA

GO term: NAD-dependent protein biotinidase activity
Catalysis of the reaction: H2O + N6-biotinyl-L-lysyl-[protein] + NAD+ = 2''-O-biotinyl-ADP-D-ribose + L-lysyl-[protein] + nicotinamide.
Identifier: GO:0106420
Parent terms: is a acyltransferase activity, transferring groups other than amino-acyl groups
